Organism: Homo sapiens
Source: Enrichr library Rummagene kinases
Set type: gene sets mined from supplementary tables of open-access papers
Resource: https://rummagene.com/

Genes (39):
SRGAP1 CHPT1 DEPTOR MS4A4E TCF7L1 ALOX15B PHLPP1 TMEM156 AKR1C3 PKP2 CHKA FLT3 ADGRG6 AFF3 SNX10 AKR1C2 RUNX2 TXNIP PDK4 FKBP5 CPM SMAP2 NHSL1 GALNT2 SRGAP2
PSTPIP2 AKR1C4 INPP4B LEPROTL1 HDAC9 ELMO1 PRKCH INSR CERS6 CSGALNACT1 MS4A4A AKR1C1 ZBTB16 CELF2

Gene set: PMC9528698-NIHMS1835045-supplement-Supp Table 45 8.xlsx-TTN control-Gene TTN
Study: PMC9528698
